regulation of synaptic transmission, GABAergic (GO:0032228)
Caenorhabditis elegans, WormEnrichr library GO Biological Process 2018

Set type: genes annotated to a Gene Ontology biological process

Genes (12):
- abts-1 (Anion exchange protein)
- ced-10 (Ras-related protein ced-10)
- ina-1 (Integrin alpha ina-1)
- kcc-2 (K+/Cl-Cotransporter)
- mec-15 (F-box/WD repeat-containing protein mec-15)
- mig-15 (Serine/threonine-protein kinase mig-15)
- mig-2 (Ras-related C3 botulinum toxin substrate 1;Signal recognition particle protein)
- nca-2 (Ion transport domain-containing protein)
- rab-3 (Ras-related protein Rab-3)
- unc-73 (CRAL-TRIO domain-containing protein;DH domain-containing protein;Rho guanine nucleotide exchange factor 26;Triple functional domain protein)
- unc-75 (RRM domain-containing protein)
- unc-77 (Sodium leak channel NALCN)
